# TFE3 (transcription factor binding to IGHM enhancer 3)

Organism: Homo sapiens
Source: ChEA3 tissue library, innate immunity
Content: genes co-expressed with the factor in samples of this tissue

Co-expressed genes (300):
RAB5C, SPI1, FMNL1, MAFB, TNFRSF1A, VPS37C, PHC2, ATOSB, SIRPA, GGA1, SLC4A2, PPP1R12C, ARRB2, GMIP, TOR4A, GNA12, TMEM127, ENG, PPP1R18, PLEKHO2, SLC39A1, DCAF15, SH3BP1, PDE4A, SLC43A2,
C5AR1, DNM2, EMILIN2, PLEKHM1, MAP7D1, NACC1, GPSM3, CLCN7, RAB1B, NCKAP5L, CERS2, PNKD, SEMA4A, C3AR1, ZNF646, PRKACA, PLXND1, WBP2, FERMT3, GNAI2, PGAP6, HMGXB3, TATDN2, CTDSP1, GAS2L1,
TRAPPC14, ZBTB7B, RAB35, PLD2, CHPF2, PIK3R5, KIFC3, GNA15, TPD52L2, SLC16A3, RXRA, PIP4P1, IFNGR2, ATP6V0C, TSHZ3, TLR2, ARAP1, CSF1R, CAPZB, WAS, LRP10, EHBP1L1, SLC36A1, NAA60, MAN2B1,
CAMTA2, PLIN3, ZSWIM4, NIBAN2, MKNK1, SSH1, FOXO4, CMKLR1, PACSIN2, DNAJC5, SLC39A13, IL10RB, SCAMP2, ZNF319, PITPNA, PHF23, CD163, TGFBI, PILRA, MAP3K11, VASP, DNASE1L1, INPPL1, MYPOP, TMEM214,
MYO1F, TESK1, CXCL16, PLEKHM2, DOK3, BAHD1, USB1, MYO9B, MMP14, LTBR, FTH1, NEU1, MAP1S, TBC1D10B, MERTK, GRB2, SLC8B1, SFXN3, IFFO1, ACVR1, ZSWIM8, PLCB3, CTSB, SLC7A7, ZDHHC5,
PID1, CACNA2D4, SCAMP4, HCLS1, TMBIM1, UBTD1, SLC10A3, ACP2, PHAF1, MBD4, EFHD2, ANPEP, SUMO3, TMEM250, ZNF710, PRKCD, CMTM3, ZYX, MBOAT7, CARD6, CORO1B, GAK, FBRS, CARD19, LACC1,
FCER1G, PNPLA2, CD14, TEX261, LEMD2, C8orf58, UBE2Q1, ZNF746, CALHM2, SLC3A2, WBP1L, HNMT, UBAP1, CLPTM1, ATF6B, TMEM259, COLGALT1, ABR, TOM1, AGAP3, PLXNB2, INO80E, FPR3, GRINA, MAPK13,
SCAF1, MPP1, PLEK2, AP2A1, PCYT1A, TPP1, TPCN1, MOGS, ZBTB47, TMEM165, CANT1, ADAP2, ARHGDIA, ZNF865, RNPEP, SIGLEC9, STXBP2, SH3BP2, SLC11A1, DNAJB12, PCBP1, CSGALNACT2, LAPTM4A, GBA1, ILRUN,
AP1B1, RNF185, CC2D1B, LMTK1, CD68, CTSZ, ABCC3, TRAF3, ATP6AP1, GSK3A, MAEA, HPS6, FADD, TWF2, CPT2, RAP1A, TAOK2, ARL8A, ARSB, RAPGEF1, MIER2, TRPC4AP, ADIPOR1, IRAK1, TPRG1L,
CENPBD1P, EML3, CRTC2, GLMP, HM13, GBGT1, RIN3, TRPM2, HEBP1, RP11-2C24.9, NPL, MLLT6, SUSD6, PCNX3, BAX, EXOC3, C1QC, ZBTB22, KCNAB2, WDTC1, GRK6, HDAC7, DAGLB, ZMIZ2, JDP2,
SGPL1, PLD3, ABCC1, KLHL26, NKIRAS2, SNX33, GPR68, TCIRG1, UPF1, STX3, RAB31, PFN1, SESN2, CCR1, IKBKE, WDR91, ESRRA, MXD1, ZNF513, RNF135, ANKH, CD81, CYP1B1, ZNF438, CTDNEP1,
RGL2, ITGB5, EMC10, STX1A, GNB2, ARHGEF10L, RXRB, PRR13, RING1, ARRDC2, BCL2L2, UNC13D, LIMK1, QSOX1, GAA, LPXN, AHRR, FUCA2, ACTR1A, PIP5K1C, ANAPC2, SLC7A8, TGFB1, DEDD2, ABHD17A
